Organism: Drosophila melanogaster
Source: Gene Ontology annotations
Aspect: molecular function
Evidence codes: IBA biological aspect of ancestor; IDA direct assay; IEA electronic annotation; IMP mutant phenotype; IPI physical interaction; ISS sequence or structural similarity; TAS traceable author statement

Genes annotated directly (34):
- Ars2 (Arsenic resistance protein 2): enables, IDA (has input nuclear cap binding complex; has input nuclear exosome targeting complex) PMID:40991927; IBA
- CG14270 (uncharacterized protein): enables, ISS (has input Tim9b; has input Tom40)
- CG14545 (uncharacterized protein): enables, IDA (has input otu; has input CG17202; occurs in cytosol) PMID:40215271
- CG1677 (uncharacterized protein): enables, IDA (has input nuclear cap binding complex; has input nuclear exosome targeting complex) PMID:40991927; ISS
- CG18467 (uncharacterized protein): enables, IDA (has input rempA; has input arm) PMID:41931626; IBA
- CG42699 (uncharacterized protein): enables, IDA (has input dila; has input Cep290; part of cilium assembly) PMID:38442096
- CG9662 (uncharacterized protein): enables, ISS; IBA
- Ddrgk1 (DDRGK domain containing 1): enables, TAS (part of protein ufmylation; occurs in cytoplasmic side of endoplasmic reticulum membrane; directly positively regulates UFM1 ligase activity) PMID:37086384
- dgt3 (dim gamma-tubulin 3): enables, IPI with Grip71 (has input Grip71) PMID:28351835
- dgt5 (dim gamma-tubulin 5): enables, IPI with Grip71 (has input Grip71) PMID:28351835
- dgt6 (dim gamma-tubulin 6): enables, IPI with Grip71 PMID:28351835
- dock (dreadlocks): enables, IPI with Ptp61F, InR (part of negative regulation of insulin receptor signaling pathway) PMID:21707536
- ECSIT (ECSIT): enables, ISS (has input Egm; has input CIA30)
- Egm (Enigma): enables, ISS (has input CIA30; has input ECSIT; has input CG13392)
- Elba3 (Early boundary activity 3): enables, IDA PMID:23240086
- Grip71 (Grip71): enables, IPI with dgt5, dgt3 (has input dgt5; has input dgt3; has input dgt6) PMID:28351835
- gukh (GUK-holder): enables, IPI with dlg1 PMID:11937021; IPI with scrib PMID:11937021; IDA (has input scrib) PMID:29378849
- KrT95D (Krueppel target at 95D): enables, IPI with AP-1gamma, Gga, sau PMID:39999877
- lncRNA:cherub (cherub): enables, IDA (has input Syp; has input stau) PMID:29580384
- mbf1 (multiprotein bridging factor 1): enables, IPI with Tbp, apt PMID:12506002
- me31B (maternal expression at 31B): enables, IDA (has input 4E-T; has input Gyf; has input Patr-1) PMID:31439631
- milt (milton): enables, IMP PMID:16717129
- msl-1 (male-specific lethal 1): enables, ISS (has input msl-3; has input mof; directly positively regulates histone H4K16 acetyltransferase activity); IBA
- Nup358 (Nucleoporin 358kD): enables, IPI with nuclear pore, UniProtKB:Q9UKK6 PMID:14729961
- pod1 (pod1 coronin): enables, IDA PMID:12948445
- Rack1 (Receptor of activated protein kinase C 1): enables, IPI with smo, Usp8 PMID:32467643; IPI with ci, slmb (part of negative regulation of smoothened signaling pathway) PMID:32467643
- Sbf (SET domain binding factor): enables, IPI with Pi3K68D, mtm, Rab21 PMID:22648168
- Sec16 (Secretory 16): enables, IPI with Sar1 PMID:18614796
- SH3PX1 (SH3 and PX domain containing 1): enables, IPI with Tab2 (has input Tab2; part of negative regulation of peptidoglycan recognition protein signaling pathway) PMID:35081354
- sov (small ovary): enables, IDA (has input PTW/PP1 phosphatase complex; has input RNA polymerase II transcription repressor complex; has input SUMO ligase complex) PMID:41167190
- Su(var)205 (Suppressor of variegation 205): enables, IDA PMID:20889714
- Tdrd3 (Tudor domain containing 3): enables, IDA (has input Fmr1; has input Top3beta) PMID:23912945; IDA (has input Top3beta; has input AGO2; has input Fmr1; has input Rm62; part of siRNA-mediated heterochromatin formation) PMID:30470739
- wap (wings apart): enables, IPI with mnb, cic PMID:27601662
- wech (wech): enables, IDA (has input rhea; has input Ilk) PMID:18327251

Genes annotated directly: enables, IBA (58):
- Cka (Connector of kinase to AP-1)
- CG17270 (uncharacterized protein)
- cindr (CIN85 and CD2AP related)
- Pex5 (Peroxin 5)
- IntS6 (Integrator 6)
- Eps-15 (Epidermal growth factor receptor pathway substrate clone 15)
- EndoB (Endophilin B)
- Chpf (Chondroitin polymerizing factor)
- Mat1 (Menage a trois 1)
- Ndc1 (Nuclear division cycle 1)
- Reps (RALBP1 associated Eps domain containing)
- Atg18b (Autophagy-related 18b)
- veli (veli)
- EndoA (Endophilin A)
- Snx17 (Sorting nexin 17)
- COX7A (Cytochrome c oxidase subunit 7A)
- Past1 (Putative Achaete Scute Target 1)
- Hou (Houki)
- RanBPM (Ran-binding protein M)
- Nipsnap (nipsnap)
- Pex3 (Peroxin 3)
- Phax
- E(Pc) (Enhancer of Polycomb)
- mgr (merry-go-round)
- thoc5 (thoc5)
- IRSp53 (Insulin receptor substrate 53 kDa)
- Strip (Striatin interacting protein)
- CG13137 (uncharacterized protein)
- COX7AL (Cytochrome c oxidase subunit 7A-like)
- CG11975 (uncharacterized protein)
- Arpc5 (Actin-related protein 2/3 complex, subunit 5)
- Aladin (aladin)
- COX7AL2 (Cytochrome c oxidase subunit 7A-like 2)
- EloC (Elongin C)
- Prp31 (Pre-mRNA processing factor 31)
- Orc4 (Origin recognition complex subunit 4)
- Dap160 (Dynamin associated protein 160)
- Fim (Fimbrin)
- Ilk (Integrin linked kinase)
- Nufip (nufip)
- Pfdn2 (Prefoldin 2)
- l(3)05822 (lethal (3) 05822)
- CG15676 (uncharacterized protein)
- Patr-1 (Protein associated with topo II related - 1)
- CG14232 (uncharacterized protein)
- l(2)dtl (lethal-(2)-denticleless)
- Atg6 (Autophagy-related 6)
- Pex14 (Peroxin 14)
- Golgin84 (Golgin-84)
- Atg18a (Autophagy-related 18a)
- dor (deep orange)
- aph-1 (anterior pharynx defective 1)
- CAP (CAP)
- pico (pico)
- IntS4 (Integrator 4)
- Vps11 (Vacuolar protein sorting 11)
- Snx27 (Sorting nexin 27)
- raptor (raptor)

Genes annotated directly: enables, IEA (4):
- Clamp
- CG6654 (uncharacterized protein)
- sn (singed)
- wek (weckle)

Genes annotated directly: enables, ISS (5):
- BBS4 (Bardet-Biedl syndrome 4)
- CG31460 (uncharacterized protein)
- Faf2 (Fas-associated factor 2)
- Idh3b (Isocitrate dehydrogenase 3b)
- Sgt1 (suppressor-of-G2-allele-of-skp1)

Further genes annotated to more specific terms (262):
WDR79, asl, AP-2alpha, Syx4, Lztr1, gcl, ckn, CG6966, E(bx), fan, CG9426, cos, ksr, CG7379, m-cup, kipf, Trp1, Sec20, Keap1, Brd7-9, CG13398, Tis11, dbo, Myd88, elav,
snoRNA:U3:9B, CG17754, ref(2)P, CG9590, Cap-D3, Pc, Cdc27, nxf2, Sgf29, Cdc23, koi, CG15097, CG18745, CG4230, dsh, slmb, g, SP555, Jasper, CG14316, Cdc16, CG30373, CG33969, Socs44A, Mer,
Lamtor2, Cog3, CG32137, Vti1a, CG8671, BicC, Rox8, coil, mxc, Cenp-C, Atg14, Rab40, hep, Hip1, Zw10, CG6527, ohgt, BNIP3, fne, Nnf1a, by, Alg14, Dora, Unr, Pcl,
CG12084, lt, chico, Surf6, CG15118, pygo, Syx13, Syx6, cnk, CG15529, fs(1)h, wds, CG5953, Sec22, SdhC, jet, Socs16D, MRG15, atl, Ythdc1, Vps8, Rpn13R, CG44085, Sarm, APC7,
Rad17, Fbxo42, Spn, Syx16, Marf1, CG12491, Aplip1, Rpn13, phyl, MBD-like, spag4, Syx17, CG8569, AP-1gamma, syd, Traf4, drk, FBXO11, Fmr1, Afti, kel, Br140, roq, Syx18, barc,
msl-3, AP-1mu, Dpm3, Arp1, CG7275, mi, Gos28, stnB, Fem-1, BicD, P32, stumps, Rbp9, upSET, cup, Graf, pkaap, sau, SdhCL, Snap29, DCTN2-p50, ADD1, Snap25, Dok, Sfmbt,
fsd, CG1909, lncRNA:mimi, CG15439, CG15014, fs(1)Yb, Wnk, SdhD, cm, KLHL18, Rtnl1, CG10939, Zmynd8, Kdm5, Vap33, CG6688, Crk, Snap24, DCAF12, nSyb, CG30291, Bet1, Syx7, Tab2, Dab,
shot, rno, Traf6, Rbfox1, Atg16, Skp2, abo, Vamp7, CG7148, Ing5, AP-1-2beta, Ythdf, Mis12, Abi, klhl10, AP-2sigma, comt, Lnk, Vps35, csw, CG3104, mus101, CG15390, Cdc50, CG8677,
Fsn, CG15412, AP-2mu, Psi, Wdr59, Snx3, Gga, Ykt6, Use1, msl-2, rdx, rb, Prosap, CG5961, CG10516, Ank, Gbeta13F, Atg2, yps, Syx8, inaD, alphaSnap, Ge-1, CG42304, AIF,
gammaSnap2, Alh, brm, Gbeta76C, Pex1, CG10931, Pat1, ntc, cal1, CG1812, Edc3, Gbeta5, Spec2, smg, AP-1sigma, gammaSnap1, TP53INP, CG13088, Pex6, insc, Vps29, Plap, trv, dos, gus,
Syx5, Membrin, Mad1, Syx1A, CG34354, Vhl, Vti1b, HP1c, Saysd1, CG34105, Syb, Ing3

GO term: protein-macromolecule adaptor activity
An adaptor activity that brings together two or more macromolecules in contact, permitting those molecules to function in a coordinated way. The adaptor can bring together two proteins, or a protein and another macromolecule such as a lipid or a nucleic acid.
Identifier: GO:0030674
Synonyms: protein binding, bridging
Parent terms: is a molecular adaptor activity
Child terms with annotated genes: soluble NSF attachment protein activity (3); SNAP receptor activity (25); cytoskeletal adaptor activity (10); signaling adaptor activity (37); protein-membrane adaptor activity (34); ubiquitin-like protein reader activity (6); cargo adaptor activity (20); chromatin-protein adaptor activity (42); kinetochore adaptor activity (4); protein-RNA adaptor activity (23); molecular condensate scaffold activity (13); enzyme-substrate adaptor activity (54); autophagy cargo adaptor activity (5)
